Organism: Homo sapiens
Source: Orphanet rare diseases and associated genes

Associated genes (2):
- GRHL3 (grainyhead like transcription factor 3): major susceptibility factor, PMID:27018472 PMID:27018475
- UBB (ubiquitin B): candidate gene tested, (not yet assessed) PMID:17468296

Disease: Cleft hard palate
Identifier: ORPHA:101023
Parent terms: is a Cleft palate
